DIALLYL TRISULFIDE
Homo sapiens, Probes & Drugs

Targets (7):
- ALDH1A1 (aldehyde dehydrogenase 1 family member A1): biochemical pActivity 4.9
- CYP3A4 (cytochrome P450 family 3 subfamily A member 4): biochemical pActivity 4.4
- FASN (fatty acid synthase): biochemical pActivity 5.08
- FFP: biochemical pActivity 4.4
- GSR (glutathione-disulfide reductase): covalent
- HPGD (15-hydroxyprostaglandin dehydrogenase): biochemical pActivity 4.55
- TRPA1 (transient receptor potential cation channel subfamily A member 1): cellular pActivity 6.31
